GO term: XPC complex
Organism: Bos taurus
Source: Gene Ontology annotations
Aspect: cellular component
Evidence codes: IEA electronic annotation; ISS sequence or structural similarity
A nucleotide-excision repair complex that is involved in damage sensing during global genome nucleotide excision repair (GG-NER). It is part of the pre-incision (or initial recognition) complex bound to sites of DNA damage. In human, it is composed of XPC, RAD23B and CETN2.
Identifier: GO:0071942
Parent terms: is a nucleotide-excision repair complex

Genes annotated directly (3):
- CETN2 (centrin 2): part of, ISS; IEA
- XPC (XPC complex subunit, DNA damage recognition and repair factor): part of, IEA
- RAD23B (RAD23 homolog B, nucleotide excision repair protein): part of, ISS
